Heyn-Sproul-Jackson syndrome
Homo sapiens, GenCC gene-disease validity submissions

Identifier: MONDO:0032882

Genes (1):
- DNMT3A (DNA methyltransferase 3 alpha): moderate (autosomal dominant, Ambry Genetics); limited (autosomal dominant, ClinGen) PMID:30478443; strong (autosomal dominant, Labcorp Genetics (formerly Invitae)) PMID:30478443; strong (autosomal dominant, G2P) PMID:30478443; 2 more
